Organism: Homo sapiens
Source: Enrichr library Rummagene transcription factors
Set type: gene sets mined from supplementary tables of open-access papers
Resource: https://rummagene.com/

Genes (55):
- ACOD1 (aconitate decarboxylase 1)
- BTG1 (BTG anti-proliferation factor 1)
- CAVIN1 (caveolae associated protein 1)
- CCL1 (C-C motif chemokine ligand 1)
- CLEC4A (C-type lectin domain family 4 member A)
- CLEC4F (C-type lectin domain family 4 member F)
- CMPK2 (cytidine/uridine monophosphate kinase 2)
- COL5A3 (collagen type V alpha 3 chain)
- CRLF2 (cytokine receptor like factor 2)
- CXCL1 (C-X-C motif chemokine ligand 1)
- CXCL2 (C-X-C motif chemokine ligand 2)
- CXCL3 (C-X-C motif chemokine ligand 3)
- DGKE (diacylglycerol kinase epsilon)
- DUSP6 (dual specificity phosphatase 6)
- ETV3 (ETS variant transcription factor 3)
- GNG4 (G protein subunit gamma 4)
- GPR157 (G protein-coupled receptor 157)
- IFIT1 (interferon induced protein with tetratricopeptide repeats 1)
- IFIT1B (interferon induced protein with tetratricopeptide repeats 1B)
- IFIT2 (interferon induced protein with tetratricopeptide repeats 2)
- IFIT3 (interferon induced protein with tetratricopeptide repeats 3)
- IL12B (interleukin 12B)
- IL23A (interleukin 23 subunit alpha)
- IL36B (interleukin 36 beta)
- IL6 (interleukin 6)
- IL7R (interleukin 7 receptor)
- LYRM7 (LYR motif containing 7)
- MAP3K14 (mitogen-activated protein kinase kinase kinase 14)
- MAP3K20 (mitogen-activated protein kinase kinase kinase 20)
- MARCHF1 (membrane associated ring-CH-type finger 1)
- MITF (melanocyte inducing transcription factor)
- NR4A3 (nuclear receptor subfamily 4 group A member 3)
- PHLDB1 (pleckstrin homology like domain family B member 1)
- PIK3C2A (phosphatidylinositol-4-phosphate 3-kinase catalytic subunit type 2 alpha)
- PTGER3 (prostaglandin E receptor 3)
- RND1 (Rho family GTPase 1)
- SFMBT2 (Scm like with four mbt domains 2)
- STEAP4 (STEAP4 metalloreductase)
- TLCD3A (TLC domain containing 3A)
- TNF (tumor necrosis factor)
- TNFSF9 (TNF superfamily member 9)
- TNIP3 (TNFAIP3 interacting protein 3)
- TNS1 (tensin 1)
- TRAF1 (TNF receptor associated factor 1)
- TTYH2 (tweety family member 2)
- ZNF117 (zinc finger protein 117)
- ZNF490 (zinc finger protein 490)
- ZNF595 (zinc finger protein 595)
- ZNF708 (zinc finger protein 708)
- ZNF716 (zinc finger protein 716)
- ZNF718 (zinc finger protein 718)
- ZNF726 (zinc finger protein 726)
- ZNF728 (zinc finger protein 728)
- ZNF732 (zinc finger protein 732)
- ZNF90 (zinc finger protein 90)

Set: PMC7053379-Table 1.XLSX-Table S4-Table S4 Differentally Expressed Genes In moDCs Stimulated With GalNAcβ1-4Gal LPS Compared To Control LPS IRF6
Study: PMC7053379
